# MP_DECREASED_FREEZING_BEHAVIOR

Organism: Mus musculus
Source: MSigDB 2026.2.Mm, Mammalian Phenotype Ontology

a decreased display, frequency, or duration of freezing behavior

Members (11):
- Glrb (glycine receptor, beta subunit)
- Gnpat (glyceronephosphate O-acyltransferase)
- Gria1 (glutamate receptor, ionotropic, AMPA1 (alpha 1))
- Nlgn2 (neuroligin 2)
- Or5ar1 (olfactory receptor family 5 subfamily AR member 1)
- Pdxdc1 (pyridoxal-dependent decarboxylase domain containing 1)
- Setd3 (SET domain containing 3)
- Slc6a4 (solute carrier family 6 (neurotransmitter transporter, serotonin), member 4)
- Tafa1 (TAFA chemokine like family member 1)
- Trp73 (transformation related protein 73)
- Upf3b (UPF3 regulator of nonsense transcripts homolog B (yeast))

Exact source: MP:0020422
